normal protein localization to plasma membrane
Schizosaccharomyces pombe, PomBase single-locus phenotype annotations

A cell phenotype observed in the vegetative growth phase of the life cycle in which the localization of a protein to the plasma membrane is normal (i.e. indistinguishable from wild type).

Identifier: FYPO:0002674
Synonyms: normal protein localisation to plasma membrane; normal protein localization to plasma membrane during vegetative growth
Parent terms: is a normal protein localization during vegetative growth
Child terms with annotated genes: normal protein localization to plasma membrane during iron starvation (1)

Genes whose perturbation gives this phenotype (29):
- cdc15 (F-BAR domain protein Cdc15): cdc15-18D (amino_acid_mutation, Not assayed or wild type, microscopy) PMID:20603077; cdc15-27D (amino_acid_mutation, Not assayed or wild type, microscopy) PMID:20603077; cdc15-S11D (amino_acid_mutation, Not assayed or wild type, microscopy) PMID:20603077
- cfr1 (CHS5-like protein Cfr1): cfr1delta (deletion, microscopy) PMID:34349749
- css1 (inositol phosphosphingolipid phospholipase C Css1): css1(332-389) (partial_amino_acid_deletion, Not assayed or wild type, microscopy) PMID:11514435
- cwh43 (glycosylceramide biosynthesis protein): cwh43-G753R (amino_acid_mutation, Not assayed or wild type, microscopy) PMID:30072439
- duc1 (protein duc1): duc1delta (deletion, microscopy) PMID:39239853
- erg2 (C-8 sterol isomerase Erg2): erg2delta (deletion, microscopy) PMID:18310029; erg2delta (deletion, microscopy) PMID:21832151
- erg4 (C-24(28) sterol reductase Erg4): erg4delta (deletion, microscopy) PMID:18310029
- erg5 (C-22 sterol desaturase Erg5): erg5delta (deletion, microscopy) PMID:18310029
- erg6 (sterol 24-C-methyltransferase Erg6): erg6delta (deletion, microscopy) PMID:18310029
- gef3 (RhoGEF for Cdc42/Rho3/Rho4 (Gef3)): gef3delta (deletion, microscopy) PMID:24947517
- hmg1 (3-hydroxy-3-methylglutaryl-CoA reductase Hmg1): hmg1-1 (partial_amino_acid_deletion, Not assayed or wild type, cell growth assay) PMID:19486165
- ist2 (transporter Ist2): ist2delta (deletion, microscopy) PMID:39239853
- ltc2 (BAR and PH domain-containing protein): ltc2delta (deletion, microscopy) PMID:39239853
- mac1 (protein Mac1): mac1(1-180) (partial_amino_acid_deletion, Not assayed or wild type, microscopy) PMID:12206652
- myo1 (myosin I myo1): myo1delta (deletion, microscopy) PMID:28292899
- nhe1 (plasma membrane/prospore membrane sodium ion/proton antiporter Nhe1/Sod2): nhe1-G366A (amino_acid_mutation, Not assayed or wild type, microscopy) PMID:29038548; nhe1-G372A (amino_acid_mutation, Not assayed or wild type, microscopy) PMID:29038548; nhe1-E392A (amino_acid_mutation, Not assayed or wild type, microscopy) PMID:29038548; 52 more
- npr2 (Npr2/3 complex subunit Npr2): npr2delta (deletion, microscopy) PMID:23934889
- opy1 (protein opy1): opy1+ (wild_type, Overexpression, microscopy) PMID:33172987; opy1delta (deletion, microscopy) PMID:33172987
- pik1 (1-phosphatidylinositol 4-kinase Pik1): pik1-11 (amino_acid_mutation, Not assayed or wild type, microscopy) PMID:37815455
- pob1 (Boi family protein): pob1-664 (unknown, Not assayed or wild type, microscopy) PMID:12206652
- pom1 (DYRK family cell polarity protein kinase Pom1): pom1delta (deletion, microscopy) PMID:12206652
- ras1 (GTPase Ras1): ras1delta (deletion, microscopy) PMID:41844616
- rho1 (Rho family GTPase Rho1): rho1-596 (amino_acid_mutation, Not assayed or wild type, microscopy) PMID:32075773
- scs2 (VAP family protein): scs2delta (deletion, microscopy) PMID:39239853
- scs22 (VAMP/synaptobrevin-associated protein family protein): scs22delta (deletion, microscopy) PMID:39239853
- shu1 (protein Shu1): shu1-C72A,C87A,C92A,C101A (amino_acid_mutation, Not assayed or wild type, microscopy) PMID:25733668
- spo9 (ER farnesyl pyrophosphate synthetase Erg20): spo9delta (deletion, Western blot assay) PMID:17596513
- ste6 (RasGEF Ste6): ste6delta (deletion, microscopy) PMID:41844616
- tor2 (TORC1 serine/threonine protein kinase Tor2): tor2-L2048S (amino_acid_mutation, Not assayed or wild type, microscopy) PMID:23934889

Further genes annotated to more specific terms (1):
- str3 (siderophore-Fe(3+) transporter Str3)
